Transcription factor: ZNF626 (zinc finger protein 626)
Species: Homo sapiens
Database: ChEA3 tissue library, fibroblast
Content: genes co-expressed with the factor in samples of this tissue

Co-expressed genes (300):
LRRC74B, RPS20P22, MTCO1P15, LRRC37A9P, ZNF37A, MTFMT, OR13I1P, ETFBKMT, BPHL, STAG3L3, POLN, MCF2L2, KLHL6, SIGLEC11, DLEU1, TTC16, RPL5P20, RPL5P7, RASGEF1A, RPL23P4, PSMD7P1, RP11-368M16.6, ZNF551, AC006509.4, AP000797.2,
RP11-113C12.2, PATJ, IGBP1P1, RP11-124D2.7, RP4-613B23.5, CTA-246H3.11, CEACAM1, MATK, SLC2A14, ZNF620, VNN2, TPGS1, ARG2, SACK1F, ZNF829, M1AP, SFXN2, ACP7, SGSM1, PTCHD1, ZNF121, PPP5D1P, DPY19L1P1, FAM86C2P, PHF21A,
CBR4, RPL24P4, TAF1L, GFI1B, ZIM3, SRP19, ZNF850, LMBR1L, RPSAP36, CARHSP1, FFAR4, PDE6B, RND3, ZC3H12D, ZNF724, PMCHL1, CDH17, DFFA, RP11-392P7.1, KNOP1, TMEM170A, MACROD2, TDRD12, SLC22A20P, DUSP19,
CFAP74, CTD-3105H18.18, CSTL1, ZNF681, ACOXL, SPAG4, METTL8, TRIM58, INO80C, SLC35D4, TTYH1, KCNE3, CGA, PLA2G4C, ATCAY, SDHAF4, TYW1B, LIX1, RBM28, NIM1K, FAM221A, RIMS2, ZNF587, ACER3, REX1BD,
RAB11FIP4, NPY6RP, MSANTD1, STK33, PTCD3, ARHGAP8, NANOG, CALN1, ABHD1, DNAAF1, PCDHA9, TMEM213, ZNF525, BEAN1, CHST6, NECAB1, WNK3, GCNT2, SLC34A2, PCDH11X, CRYZL1, CYP2B7P, ZNF788P, ZNF233, ST18,
ZNF738, ZNF714, PLEKHH1, ACVR2B, SET, FZD3, ADGRV1, CIB2, NSMCE2, TRIM73, H3P16, CCDC141, ATG10, RASGRP4, CECR2, DNAJC14, ZNF674, TET1, HTR1D, ZNF843, ZNF43, PAIP2B, SLFN13, CORO2A, ADGRG2,
ZFP14, MYLK3, C17orf75, PALS2, SCAI, PRELID2, RP11-255H23.2, CACNG8, GREB1, BPTF, CXADR, RBM47, SMIM7, RPL5P23, CTC-398G3.2, GNG4, B3GALT1, DCAF11, VPS37B, NLRP2, JARID2, PCDHA10, VASH2, LCK, RP11-44F14.1,
SYNE4, HAMP, ZNF8, RPL23, HERC2P8, AASS, ATP6V0D2, DFFB, L1TD1, CCL22, PMFBP1, P2RY1, POU2F1, ZNF141, ZFP42, CYP27C1, LYRM4, ARFGEF3, HERC2P5, CCL28, RP11-313J2.1, LRIG2, TRIM71, COA8, ASB18,
MRPL30, JMJD1C, FAM169A, LIN28A, ZNF486, OCLN, ADD2, TCEA3, ZNF483, SMYD4, MYO5C, ZNF431, SALL4, SNRPGP2, XPNPEP3, TRPV3, FCAR, BMS1P11, CD209, SARNP, SCIMP, TERF1, RAB39A, BRWD1, PREX2,
STRBP, RNF125, ZNF529, C12orf76, ZBTB44, PAFAH1B2, PDE3B, GABRB3, ZNF826P, USP44, B3GAT1, DRAXIN, BICDL1, PIM2, PSMG4, LLGL2, POTEI, ATP5F1AP2, MPIG6B, HSPA8P7, PRKX, ACAP1, NLRP12, IPO5P1, CRIP3,
DBT, MRPS17, DHODH, HLA-DOA, ZNF695, P2RX7, HCN1, TIMM13, OSBPL1A, AC110926.4, KCNG4, KCP, FUT9, FHIP1A, GRID2, MTBP, RINL, ERG28, COL9A1, A2ML1, SCG3, NIBAN3, TEX15, ORC2, TPTEP1,
SPATA6L, SLC15A1, ZNF678, PGBD5, PINLYP, ACOT13, ZNF814, UBXN1, ITGA2B, SMIM26, ZNF519, PKIB, ANKRD18CP, HELLS, TAF8, TUNAR, SERINC5, C1orf167, ZNF732, FHDC1, CTD-2311M21.2, LIN28B, GULP1, RP11-566K19.12, CHEK2
